Gene set: protein kinase B signaling (GO:0043491)
Species: Danio rerio
Database: FishEnrichr library GO Biological Process GeneRIF Predicted zscore
Set type: genes predicted for the term from their co-expression with genes already linked to it

Genes (77):
- erbb2 (erb-b2 receptor tyrosine kinase 2)
- dusp6 (dual specificity phosphatase 6)
- gata6 (GATA binding protein 6)
- dlx3b (distal-less homeobox 3b)
- lamb1a (laminin subunit beta 1a)
- myh10 (myosin, heavy chain 10, non-muscle)
- canx (calnexin)
- robo2 (roundabout, axon guidance receptor, homolog 2 (Drosophila))
- inppl1a (inositol polyphosphate phosphatase like 1a)
- pard6gb (par-6 family cell polarity regulator gamma b)
- kdm6ba (lysine demethylase 6Ba)
- metap2b (methionyl aminopeptidase 2b)
- foxg1a (forkhead box G1a)
- rab11a (RAB11a, member RAS oncogene family)
- kita (KIT proto-oncogene, receptor tyrosine kinase a)
- gnb1a (G protein subunit beta 1a)
- cers2b (ceramide synthase 2b)
- ephb4a (eph receptor B4a)
- jupa (junction plakoglobin a)
- ism1 (isthmin 1)
- col4a5 (collagen type IV alpha 5 chain)
- tfap2a (transcription factor AP-2 alpha)
- myo1ea (myosin IEa)
- ybx1 (Y box binding protein 1)
- wwtr1 (WW domain containing transcription regulator 1)
- ddx46 (DEAD-box helicase 46)
- cavin1b (caveolae associated protein 1b)
- cemip2 (cell migration inducing hyaluronidase 2)
- tp53bp2a (tumor protein p53 binding protein, 2a)
- ncor1 (nuclear receptor corepressor 1)
- trpm7 (transient receptor potential cation channel, subfamily M, member 7)
- ephb4b (eph receptor B4b)
- myo6b (myosin VIb)
- cdh2 (cadherin 2, type 1, N-cadherin (neuronal))
- vgll4b (vestigial-like family member 4b)
- tars1 (threonyl-tRNA synthetase 1)
- kitlga (kit ligand a)
- trib3 (tribbles pseudokinase 3)
- grhl1 (grainyhead like transcription factor 1)
- wnt5b (wingless-type MMTV integration site family, member 5b)
- col18a1a (collagen type XVIII alpha 1 chain a)
- krt8 (keratin 8)
- gdf6a (growth differentiation factor 6a)
- map1b (microtubule-associated protein 1B)
- jag2b (jagged canonical Notch ligand 2b)
- rock2a (rho-associated, coiled-coil containing protein kinase 2a)
- hif1aa (hypoxia inducible factor 1 subunit alpha a)
- pes1 (pescadillo ribosomal biogenesis factor 1)
- ldb1b (LIM domain binding 1b)
- ahr2 (aryl hydrocarbon receptor 2)
- gpc4 (glypican 4)
- mmp15b (matrix metallopeptidase 15b)
- ncor2 (nuclear receptor corepressor 2)
- foxo4 (forkhead box O4)
- slc31a1 (solute carrier family 31 member 1)
- sigirr (single immunoglobulin and toll-interleukin 1 receptor (TIR) domain)
- tjp2b (tight junction protein 2b (zona occludens 2))
- casp3a (caspase 3, apoptosis-related cysteine peptidase a)
- clcn2c (chloride voltage-gated channel 2c)
- paics (phosphoribosylaminoimidazole carboxylase, phosphoribosylaminoimidazole succinocarboxamide synthetase)
- fzd2 (frizzled class receptor 2)
- panx1a (pannexin 1a)
- crim1 (cysteine rich transmembrane BMP regulator 1 (chordin-like))
- kdm7aa (lysine demethylase 7A a)
- tjp3 (tight junction protein 3)
- myh9a (myosin, heavy chain 9a, non-muscle)
- hs3st1l2 (heparan sulfate (glucosamine) 3-O-sulfotransferase 1-like 2)
- alcamb (activated leukocyte cell adhesion molecule b)
- cxadr (CXADR cell adhesion molecule)
- atr (ATR checkpoint kinase)
- myo5b (myosin VB)
- cd2ap (CD2 associated protein)
- csnk1da (casein kinase 1, delta a)
- fam49a
- iars1 (isoleucyl-tRNA synthetase 1)
- smarcc1a (SWI/SNF related BAF chromatin remodeling complex subunit C1a)
- gata3 (GATA binding protein 3)
